Organism: Rattus norvegicus
Source: Gene Ontology annotations
Aspect: cellular component
Evidence codes: IBA biological aspect of ancestor; IEA electronic annotation; ISO sequence orthology

Genes annotated directly (6):
- Cib2 (calcium and integrin binding family member 2): located in, IEA; ISO
- Hmcn1 (hemicentin 1): located in, IEA; ISO
- Itga7 (integrin subunit alpha 7): located in, ISO
- Neurl2 (neuralized E3 ubiquitin protein ligase 2): located in, ISO
- Nrap (nebulin-related anchoring protein): located in, IEA; ISO
- Smpx (small muscle protein, X-linked): is active in, IBA | located in, ISO

GO term: muscle tendon junction
A cell-substrate junction found at the terminal anchorage site of skeletal muscle cells to tendons.
Identifier: GO:0005927
Synonyms: myotendinous junction
Parent terms: is a cell-substrate junction
